Kalanchoe daigremontiana: curated Gene Ontology annotations
Source: UniProt-GOA
Evidence codes: IDA direct assay

cycloartenol synthase activity (molecular function, GO:0016871)
- E2IUB0 (Cycloartenol synthase): enables, IDA PMID:20610397

intramolecular transferase activity (molecular function, GO:0016866)
- E2IUA6 (Taraxerol synthase): enables, IDA PMID:20610397
- E2IUA7 (Glutinol synthase): enables, IDA PMID:20610397
- E2IUA9 (Lupeol synthase): enables, IDA PMID:20610397
- E2IUA8 (Friedelin synthase): enables, IDA PMID:20610397

steroid biosynthetic process (biological process, GO:0006694)
- E2IUB0: involved in, IDA PMID:20610397

triterpenoid biosynthetic process (biological process, GO:0016104)
- E2IUA6: involved in, IDA PMID:20610397
- E2IUA7: involved in, IDA PMID:20610397
- E2IUA9: involved in, IDA PMID:20610397
- E2IUA8: involved in, IDA PMID:20610397
